# estradiol 17-beta-dehydrogenase [NAD(P)+] activity

Organism: Bos taurus
Source: Gene Ontology annotations
Aspect: molecular function
Evidence codes: IBA biological aspect of ancestor; IEA electronic annotation; ISS sequence or structural similarity

Catalysis of the reaction: estradiol-17-beta + NAD(P)+ = estrone + NAD(P)H + H+. The activity can use NAD+ or NADP+ as the acceptor.

Genes annotated directly (1):
- HSD17B10 (hydroxysteroid 17-beta dehydrogenase 10): enables, IEA; ISS; IBA

Genes annotated directly: enables, IEA (9):
- HSD17B3 (hydroxysteroid 17-beta dehydrogenase 3)
- HSD17B4 (hydroxysteroid 17-beta dehydrogenase 4)
- HSD17B11 (hydroxysteroid 17-beta dehydrogenase 11)
- RDH8 (retinol dehydrogenase 8)
- HSD17B13 (hydroxysteroid 17-beta dehydrogenase 13)
- HSD17B8 (hydroxysteroid 17-beta dehydrogenase 8)
- HSD17B1 (hydroxysteroid 17-beta dehydrogenase 1)
- HSD17B7 (hydroxysteroid 17-beta dehydrogenase 7)
- LOC508455 (estradiol 17-beta-dehydrogenase 12-like)

Genes annotated directly: enables, IEA; ISS (5):
- AKR1C3
- HSD17B12 (hydroxysteroid 17-beta dehydrogenase 12)
- DHRS11 (dehydrogenase/reductase 11)
- AKR1C4 (aldo-keto reductase family 1, member C4 (chlordecone reductase; 3-alpha hydroxysteroid dehydrogenase, type I; dihydrodiol dehydrogenase 4))
- HSD17B6 (hydroxysteroid 17-beta dehydrogenase 6)

Identifier: GO:0004303
Parent terms: is a steroid dehydrogenase activity, acting on the CH-OH group of donors, NAD or NADP as acceptor
